GO term: serine import into mitochondrion
Species: Saccharomyces cerevisiae S288C
Database: Gene Ontology annotations
Description: The process in which serine is transported from the cytosol into the mitochondrial matrix.
Identifier: GO:0140300
Parent terms: is a amino acid transmembrane transport; is a serine transport; is a import into the mitochondrion; is a carboxylic acid transmembrane transport
Aspect: biological process
Evidence codes: IDA direct assay

Genes annotated directly (1):
- FSF1 (Fsf1p): involved in, IDA PMID:30442778
